# RNF130

Organism: Homo sapiens
Source: Harmonizome dataset Pathway Commons Protein-Protein Interactions
Set type: interacting protein
Association: protein-protein associations from low-throughput or high-throughput protein-protein interaction data
Measurement: association by data aggregation

ring finger protein 130. The protein encoded by this gene contains a RING finger motif and is similar to g1, a Drosophila zinc-finger protein that is expressed in mesoderm and involved in embryonic development. The expression of the mouse counterpart was found to be upregulated in myeloblastic cells following IL3 deprivation, suggesting that this gene may regulate growth factor withdrawal-induced apoptosis of myeloid precursor cells. Alternative splicing results in multiple transcript variants. [provided by RefSeq, Jul 2013] (NCBI Entrez Gene Database, 55819)

Genes (578):
TRRAP, RFX1, PSTPIP2, TP53, SF3B3, PHGDH, PUM1, SNRNP200, ANLN, SMC2, PPP1CA, SF3B2, SPTAN1, SEC24C, SF3A3, BTAF1, EP400, DNM1L, POLR3D, WDR33, PRPF8, RPLP0, SMTN, MTREX, CCT7,
RPL31, IPO7, ACTR1A, MAGEE2, ANAPC2, ILF2, ETV6, CAVIN1, YWHAE, TAF5L, MAD1L1, WDR18, YLPM1, HSPA5, ZC3HC1, CNOT12, SCN2A, SMARCA5, ELAVL1, KHDRBS1, KIF4A, CKAP5, PLEC, HSP90B1, PRCC,
RNF32-DT, EDC4, HNRNPC, CTPS1, CNOT10, DCTN2, PSMC6, AHNAK, RACGAP1, ARPC4, MED12, PELO, SDF2L1, EHMT1, POLR1C, OXSR1, BRD2, CCT4, GTF3C5, RPL24, ATP5MF, KPNA2, ARHGEF2, DDX39B, THAP1,
DIAPH1, HUWE1, TCF12, NPM1, ARID1A, SSR1, MAP2K4, DOCK5, TUBG1, CHERP, ARCN1, MVP, GPS2, SF3B1, TKT, SMARCC2, GTPBP1, UBE2E1, CNOT1, CAPG, DDX39A, LIMS1, ERCC6L, U2AF2, ZNF638,
DMAP1, PRP4K, EPPK1, EXOC4, SUMO1, PSMC2, KDM1A, RFC2, RBPJ, FUS, STAB1, EPB41L3, ENAH, DDX47, RPS13, PTBP1, CCT2, SCRIB, TMOD3, TRIM28, TUBA1C, SENP3, CLASP1, SRP68, SMC3,
CALM1, SETX, LMO7, PHLDB2, CARD10, IGF2BP3, CPSF3, NIPBL, SNRPA1, HNRNPK, HIP1R, SERPINH1, GNB3, CWC15, ABCF1, DYNC1H1, SRP72, DDX42, GOLGB1, CKAP4, ERCC1, TUBGCP2, PICALM, INTS3, DEPDC7,
SHROOM3, UNC45A, EIF5B, NABP2, CHCHD3, SEC23A, GEMIN6, DNAJB12, COPB2, DDX17, RFC3, TNPO1, ABCF3, ANXA11, MED12L, FOSL1, RAD18, CSE1L, TF, PSMD11, YBX1, KPNB1, MYC, DNAJA1, ECSIT,
BCAS2, SNW1, RAVER1, IPO9, PLK1, COPG2, PCNT, HNRNPM, GULP1, GEMIN4, MARK2, UBE2Z, EIF3B, ACTB, ETV3, HIRA, EPS8L2, INTS6, TRMT1L, UBN1, LGALS1, ADIPOR1, EIF3G, EIF4A2, HSPA1B,
EFTUD2, RPS6KB2, CDC5L, NDUFAF3, PSMD13, TRAP1, USP39, KIF2C, RALY, DRG1, DDX6, EXOC7, NACC1, ELP1, RBM39, TLN1, CTNND1, TRIM21, RNF17, SNRPA, NAT10, STAT3, MED16, SNRPD1, SEH1L,
USP24, FHL2, RCOR1, THRAP3, SNRNP70, MYH9, NCAPH, PARVB, BUB3, NIBAN2, NUP155, TSG101, MYBBP1A, UBE2E3, CPSF2, CBFB, GANAB, SH3BP4, SMARCE1, UPF2, ARHGEF1, SART1, ECT2, UCHL5, AFAP1,
BRD7, POLD1, OPA1, MAP2K7, XRN2, DSP, NSF, RPL13, HSPB1, RANGAP1, EEF1A1, CDC16, LRRC1, GNAS, CDK9, EEF1G, ZBTB7C, EIF3I, SPTBN1, SFI1, TFAM, EIF4A3, SNRPE, HBS1L, RAD50,
BID, ACTR2, FOXP1, ORC2, HNRNPU, HNRNPF, U2SURP, CUL1, ANAPC1, RUNX1, VPS36, TWF1, NDUFS2, PSMC5, LRRC40, RBM4, FERMT1, NONO, SNAPC4, EIF2S3, PKN2, NUP107, DIDO1, INTS8, SHC1,
HSPA8, ROCK2, ACTC1, CCNB1, UBE2S, NUDC, GAPDH, NUDT21, COPA, SFPQ, HSPA6, HDAC2, TUBA4A, TRUB1, U2AF1, PARP1, DDX19B, PPM1D, NRG1, RANBP2, TUBB, PPP2R1A, SMCHD1, EIF4G2, ERBIN,
VPS33A, RBMX, CCT3, CSTF3, PFKP, PSMC1, CDC73, SNRPD3, RPS6KA4, ARGLU1, FAF1, PTBP3, PPFIA1, SRP9, ARFIP1, BCLAF1, TMPO, SPEN, PSMC3, NUP93, SF3A1, NRF1, POLR3E, KANSL1, GTF3C2,
RXRB, HELLS, AURKB, TLN2, SF3A2, BZW1, ACTG1, CHD8, DDB1, DTYMK, PFKM, NUF2, CHD1L, RTCB, DDX19A, COPG1, RUVBL2, DDX41, KIF21A, GATAD2A, SRSF4, HNRNPH1, SSUH2, ORC3, SIN3A,
SREK1, LMNA, UMPS, MTA2, CNOT3, TBL1XR1, EWSR1, VPS33B, SMARCC1, YEATS4, HSPD1, ETF1, TAF15, XPO5, NELFB, TNFAIP2, UBE2M, BRD4, MATR3, PSMD3, RBBP4, SNRNP40, MPP2, QPCTL, TGFBR1,
RFX5, NCOR1, FANCI, PRPF19, PRPF6, ELF2, SMARCAD1, HSPA12A, SNX12, DYNC1LI2, CAMK2D, RFC4, EXOC5, P3H1, TRIP13, SYMPK, CTNNA1, PARVA, ITPK1, NCAPD2, MAP7, UBE2D1, SMARCD1, GCN1, EIF4A1,
VIM, EIF2D, MELK, RBMS2, MDN1, TPR, TANC2, MAX, STAG2, COPB1, TUBB4B, CDC20, ADNP, CHEK1, NF1, TUBGCP3, AFG2A, CLINT1, PDLIM7, UBE2D2, RFC5, TPX2, FLNA, DDX5, AKAP8,
IPO5, SMC4, ERAL1, PNN, DYNC1LI1, SMC1A, CCT8, WRNIP1, CDYL, UBE2N, PSMD1, CAPZA1, EHD1, HLTF, SMN2, MRE11, COPS5, EXOC2, LAS1L, HNRNPA2B1, BRD8, CDC23, TCP1, CCT5, KNL1,
FANCD2, MACF1, GMPS, CDC27, PRPF3, SRRM1, IQGAP1, SCYL2, LRWD1, RBM45, MZT2B, HDLBP, GSDME, BUB1, MSH2, PSMD12, EHD4, RUVBL1, SRSF7, FN1, CPSF7, RPL22, TIAL1, HSP90AA1, STK24,
ACTL6A, SUGT1, PLRG1, MED4, KIF11, HIC2, MRPL53, PTBP2, RCN1, UBE2D3, BAZ1A, RBM7, PAK4, ANXA7, BUB1B, CCT6A, RBBP7, TARDBP, NFKB2, ERC1, UPF1, HAUS7, GTF2I, CDKN2AIP, MSH6,
RPS27L, DNAJB11, FEN1, VPS51, TUBGCP4, SNX2, RARS1, SRSF1, ANAPC7, PCBP2, SUPT16H, SEPTIN9, FGFR3, EIF2B4, RBBP5, SSBP1, DNM2, PRKDC, USP10, AP1B1, ANXA2, TXN, FHOD1, DOCK8, MYO15B,
UBA5, UBL4A, UBC, DDX3X, SRP54, UBE2D4, INTS1, NSUN5, HDAC1, EXOSC10, PSMC4, CAVIN3, SCAF8, UBA52, MTA3, NBN, HSP90AB1, LENG9, TSN, CYC1, PSMD2, PCBP1, SMARCB1, RBM17, FASN,
NDC80, USO1, RIF1

Link: http://www.ncbi.nlm.nih.gov/gene/55819
